FOSB (FosB proto-oncogene, AP-1 transcription factor subunit)
Homo sapiens, RegNetwork

Targets (641):
ROCK2, STAT5B, ZCWPW1, MIR4653, TNNI3, C2CD2, DVL2, CPA6, CTTNBP2NL, MAPK10, CAST, EXD1, KRT8, MIR548Z, MIR124-2HG, ZFYVE9, PRR21, PATJ, WNT10B, CIRBP, PPP2R5A, ERBB3, GSEC, CAPN12, LIMS1,
PTH1R, PHKA1, MIR203A, PEX11A, KDM3A, PROCR, SDCBP2, ST7L, OSBPL10, TPPP2, BACH1, NISCH, ANKRD28, DRAP1, LINC02908, HPDL, SLC34A2, PIM2, TOPORS, LOC100132078, RELT, STK3, XIRP1, FBRS, TYSND1,
SLAMF9, UCN2, FADS3, MBNL1, ATP13A4, ACTBL2, TTC31, SNCG, MIR22, FAF1, CRABP2, ADORA1, CXCL8, XYLT1, GCNA, C15orf62, PDE4A, SLC4A4, MFSD11, MYCBP2, VAT1, HTATIP2, PLEKHG4, FGF16, S100A2,
TMPRSS13, TRIB1, MAP7D1, KIF5A, GNAT2, MIR29B2, STBD1, USO1, KCNK10, CCL5, WNT1, SPRR1A, ELOA-AS1, TTC22, PPP1R13L, BICDL1, MTCH2, ELL2, RIT1, RPP40, CHST8, MIR4322, RBBP7, LRFN1, LINC01010,
JUNB, ATP2B1-AS1, NPTX2, ADARB2, STX16-NPEPL1, PIANP, GASK1B, PLEKHH3, BCL9, TPM1, LHX6, SLC26A1, NPR2, PFN1, BCAR1, RFFL, ASPSCR1, SH3KBP1, GSTP1, SEMA5A, HTR3A, EPS8L2, ZNF207, TNXB, SPRED3,
PTN, ASPRV1, GKN1, NHERF2, STARD13, PCDHGB1, TPRG1, EFTUD2, C8orf48, NUAK1, KRT16, TAF15, GATA4, OR8B3, RILP, RAB37, ALDH3A1, DYNLT4, FAM131C, MMP7, IRF6, DMPK, ADRA1B, RBPMS-AS1, CLDN6,
BRD8, MAP4K5, KDM3B, UTS2, PGM5, PDGFRB, GARIN2, MICAL2, ROM1, SNORD62A, CHST4, CC2D1B, CXCL14, LINC01270, CLUH, MIR330, PICK1, GADD45B, MIR212, TUBB3, MIR203B, SOX9, PSMC6, NR4A3, MRTFA,
BTK, MIR132, MIR4743, PROK2, RNF115, PRX, CCDC70, SAMD3, GRIN2D, ABCF3, VAPA, SYTL2, SMARCA5, MIR5008, TMEM131L, CHODL, TRPC5, CERK, LINC01216, ATP1B1, LRRN4CL, SNORA74B, ARSG, MIR30A, DOK3,
BRICD5, ASCC2, ATXN7L1, MIR802, STOML2, UNK, CYTOR, S100A4, LONRF1, TGFB1, AQP4-AS1, HSPB6, PDE4DIP, LDB3, PPP2R1B, LRRC27, GJA1, TLL1, SBK3, EPS8L3, TUBB6, C6orf62, TP73, GPR68, ASAP2,
TUBA4A, PALS1, KDM2A, SMARCB1, OR52B2, GRHL3, SLC6A8, PPP1R9A, OLR1, RAB27B, MDC1, HPCA, LTBP2, RB1CC1, KCNH3, PRAF2, MMP3, WDR13, UBC, SNAR-F, NR0B1, TRIM65, DUSP4, NPAS4, LCE3A,
VGF, ACADVL, TAF4, SHOC2, SGK2, RABGAP1L, OR4C45, QSER1, BEND6, ABHD17B, ZNF703, HOOK2, C19orf33, MAP2, SPATC1, ZBTB32, RIPOR1, MYH9, GPR108, SACK1H, RTN4RL1, COL5A1, PRSS54, RPS6KA6, MAD2L1BP,
STAU2-AS1, SEPTIN4, RAB26, SEMA3F, NAXE, CTNNA1, RBP4, NRAP, OR6B3, CACNA2D3, SLC47A1, MIR4260, MIR3117, PCDH17, PICART1, TRPV3, WDR81, KIAA0319L, NGF, SYNGAP1, WNT2B, DYRK1A, STX17, SLC24A2, F3,
PAK6, CAMTA1, SPRY3, SLC35E4, SOS2, HSPA5, MIR3165, SP7, BCL6, PAWR, MACC1, LY9, RAPGEF2, PLA2G2E, ATP2A2, UBQLNL, SRPK2, ST8SIA6, HBP1, SLC9A5, TIMP1, KLK9, POLR2H, SIT1, SASH1,
RBPJL, HEPH, ZNF574, PLEKHG6, REXO2, KCNMB2, HSP90AB1, TRIM33, MARK1, ECPAS, LIMA1, PSMG3, MIR3661, KCNN3, SERPINE1, PDE8A, RIMS3, LOC440028, SLC4A1, CA4, SGSM2, LSP1, VMA22, HS3ST3B1, CCNG1,
S100A8, BUD31, THAP10, CIP2A, MIR22HG, ADGRL2, ANAPC15, DOCK9, GRPR, NDRG4, ASB5, FAM180A, PSMC1, HS3ST2, CHI3L1, OVOL1, PDIA3, MIR125B2, JRK, SMO, UBXN4, PLCL2, ALOX12-AS1, MILIP, PHLDA2,
KLF15, PSMC2, TRPV1, SPMIP5, KLHL40, ICA1, EIF3J, ENO4, IL11, ADGRF2P, SRRM2-AS1, BCOR, HSPA12A, BEST2, FOSL1, PRSS53, KAT7, ZDHHC2, ZFP36, TRAF3, MIR29C, STX16, RIN1, COQ8B, IKZF3,
PRKAR2A, VPS13D, TPD52L2, TBC1D17, PLP2, ANAPC5, SFTPC, RASSF1, NTS, ADRA1A, HIC1, TCOF1, IQANK1, SLC25A12, BPIFB4, SFN, PTPRR, CLOCK, MIR578, KLF12, BHLHE40, MLLT11, SLC4A8, SLC22A2, ASB9,
NINJ2, E2F6, PCSK6, LEPR, NPB, EEF1A1, NECAB3, LINC02902, OR1E2, APBB2, KMT2B, ATP6V0B, COQ10B, KIF14, VIT, GDNF, CIC, SCARF1, MIR1247, SPTBN4, DGKG, CLIC1, BLMH, MIR3614, POLD4,
CSF2, UBALD1, HSD52, SMCR5, KCNN2, DDR1, BCL9L, PTPN4, MIR139, BIN3-IT1, MGC12916, PCGF5, EIF4E, SLC38A3, MIR632, SRXN1, DNAJA2, PITPNM2-AS1, CAMKV, ATF1, LOC286238, GNL1, TGFBR2, ARID1B, CLCA2,
SERTAD1, PCDH10, VDR, LRRC74B, ANO1, HOXD10, ANXA10, KY, MIDEAS, POU4F3, EIF1AX, TRAF2, OR1E1, KRTAP4-1, KRTAP15-1, PLEKHM2, SLC3A2, NOP53, RPL36A-HNRNPH2, RNF34, CPEB4, MIR1266, BRAF, ANK3, SYNPO,
MIR9-3, FERMT3, ACAP2, LOC284950, TEX19, TMEM200A, ZNF532, NUP98, MIR1253, SMG6, RARG, MIR4281, ZNF771, ANXA3, AQP1, LRRC74BNL, LOC285762, STK40, HELZ, TCEA2, EYA1, OR8G1, CSRNP1, CLEC4M, RAD23B,
CAPN2, CLU, GAN, PLEC, SLC50A1, RPL36A, FDXR, GIGYF2, ESR2, MIR661, HLA-DPA1, TFPI2, PORCN, LORICRIN, STMP1, RSKR, PLPBP, CMAS, LINC01013, ATOSA, MYO1E, TUBB4B, FTL, CTPS2, SHC3,
SOAT2, CPNE8, TCF3, TBC1D8, TMEM40, JUND, DTNA, GABARAPL2, RNF183, YWHAG, SFRP4, ZSWIM7, RTN4RL2, CCSER2, RARA, DUS4L, MSC-AS1, LINC00641, MIR153-2, SIRT7, KRT4, SLC67A1, VGLL3, HDAC3, KLF5,
SMARCA2, ABCG5, TSPAN1, LMNA, PRPS1, NLK, DLG3, PCDHGA4, MIR5702, TNXA, PUSL1, ME1, CXCR5, EWSR1, KCNK9, MIR4665, VASP, EML2, ITGA5, RXRB, BAZ2A, KRT72, WNT11, ZC3H12A, MIR4479,
SLC1A5, NEDD4L, NOL4L, REEP3, ASB2, TMEM265, COL7A1, RHOBTB2, MAFG, P2RY6, MMP9, NDFIP2-AS1, CLCF1, KLHL21, SIX4, CCR10, ZYX, NMT1, NKX2-8, SNORD62B, TENT5A, OR1Q1, MIR4435-2HG, TAF10, GABARAPL1,
FLI1, GDPD3, MIR592, AHCYL2, ABHD4, ITGA7, HPCAL4, MALT1, NAP1L2, MIR711, SALL1, LAMA3, SPRED1, S100A3, KLC1, CEMIP
